Organism: Homo sapiens
Source: Gene Ontology annotations
Aspect: molecular function
Evidence codes: IBA biological aspect of ancestor; IEA electronic annotation; IMP mutant phenotype

Genes annotated directly (1):
- ASS1: enables, IMP PMID:18473344; IMP PMID:27287393; IMP PMID:28985504; IMP (occurs in liver; occurs in fibroblast) PMID:7977368; 3 more

GO term: argininosuccinate synthase activity
Catalysis of the reaction: ATP + L-citrulline + L-aspartate = AMP + diphosphate + (N(omega)-L-arginino)succinate.
Identifier: GO:0004055
Parent terms: is a ligase activity, forming carbon-nitrogen bonds
